Organism: Bos taurus
Source: Gene Ontology annotations
Aspect: molecular function
Evidence codes: IBA biological aspect of ancestor; IEA electronic annotation; ISS sequence or structural similarity

Genes annotated directly (2):
- SLC39A14 (solute carrier family 39 member 14): enables, ISS
- SLC11A1 (solute carrier family 11 member 1): enables, IEA; ISS; IBA

Genes annotated directly: enables, IEA (6):
E1B7M3, LOC523756, MCOLN1, MCOLN2, SLC25A28, SLC40A1

Further genes annotated to more specific terms (2):
- LOC112441543 (natural resistance-associated macrophage protein 2-like)
- SLC11A2 (solute carrier family 11 member 2)

GO term: iron ion transmembrane transporter activity
Enables the transfer of iron (Fe) ions from one side of a membrane to the other.
Identifier: GO:0005381
Synonyms: iron cation channel activity; iron channel activity; iron transporter activity; transmembrane iron ion permease activity; transmembrane iron permease activity
Parent terms: is a transition metal ion transmembrane transporter activity
Child terms with annotated genes: ferrous iron transmembrane transporter activity (6)
